Clostridium tetani E88: curated Gene Ontology annotations
Source: UniProt-GOA
Evidence codes: EXP inferred from experiment; IDA direct assay; IMP mutant phenotype; IPI physical interaction; ISS sequence or structural similarity; TAS traceable author statement

calcium ion binding (molecular function, GO:0005509)
- colT (Collagenase ColT): enables, IDA PMID:23703618

endopeptidase activity (molecular function, GO:0004175)
- colT: enables, IDA PMID:24125730

glycerol kinase activity (molecular function, GO:0004370)
- glpK1 (Glycerol kinase 1): enables, ISS
- glpK2 (Glycerol kinase 2): enables, ISS

glycine-tRNA ligase activity (molecular function, GO:0004820)
- glyQS (Glycine--tRNA ligase): enables, ISS

metalloendopeptidase activity (molecular function, GO:0004222)
- colT: enables, EXP PMID:24125730; enables, IMP PMID:18937627
- tetX (Tetanus toxin): enables, IDA PMID:1396558; enables, IMP PMID:1396558

peptidoglycan glycosyltransferase activity (molecular function, GO:0008955)
- pbpA (Penicillin-binding protein 1A): enables, ISS

protein binding (molecular function, GO:0005515)
- tetX: enables, IPI with UniProtKB:P0DMV8 PMID:24428437

protein dimerization activity (molecular function, GO:0046983)
- glyQS: enables, ISS

serine-type D-Ala-D-Ala carboxypeptidase activity (molecular function, GO:0009002)
- pbpA: enables, ISS

transmembrane protein transporter activity (molecular function, GO:0008320)
- tetX: enables, EXP PMID:20233039

zinc ion binding (molecular function, GO:0008270)
- colT: enables, IDA PMID:23703618
- tetX: enables, IDA PMID:1396558

glycerol metabolic process (biological process, GO:0006071)
- glpK1: involved in, ISS
- glpK2: involved in, ISS

symbiont-mediated perturbation of host neurotransmitter secretion (biological process, GO:0044079)
- tetX: involved in, IDA PMID:1328520

symbiont-mediated suppression of host exocytosis (biological process, GO:0141157)
- tetX: involved in, EXP PMID:28645943

clathrin-coated endocytic vesicle membrane (cellular component, GO:0030669)
- tetX: located in, TAS

cytosol (cellular component, GO:0005829)
- tetX: located in, TAS

endocytic vesicle membrane (cellular component, GO:0030666)
- tetX: located in, TAS

extracellular region (cellular component, GO:0005576)
- colT: located in, ISS
- CTC_01888 (Tetanolysin): located in, EXP PMID:6997696
- tetX: located in, TAS

host cell plasma membrane (cellular component, GO:0020002)
- CTC_01888: located in, ISS

plasma membrane (cellular component, GO:0005886)
- tetX: located in, TAS
